1,2-NAPHTHOQUINONE TTD 00000169
Homo sapiens, Enrichr library DSigDB

Set type: genes related to a drug: targets, kinase assay hits, perturbation signatures and literature links
Resource: http://tanlab.ucdenver.edu/DSigDB/DSigDBv1.0/

Genes (24):
- DLD (dihydrolipoamide dehydrogenase)
- GAPDH (glyceraldehyde-3-phosphate dehydrogenase)
- DUSP1 (dual specificity phosphatase 1)
- KAT2A (lysine acetyltransferase 2A)
- MCL1 (MCL1 apoptosis regulator, BCL2 family member)
- HPGD (15-hydroxyprostaglandin dehydrogenase)
- CDC25B (cell division cycle 25B)
- APAF1 (apoptotic peptidase activating factor 1)
- CES1 (carboxylesterase 1)
- BAZ2B (bromodomain adjacent to zinc finger domain 2B)
- IDO1 (indoleamine 2,3-dioxygenase 1)
- EHMT2 (euchromatic histone lysine methyltransferase 2)
- RECQL (RecQ like helicase)
- PTPN1 (protein tyrosine phosphatase non-receptor type 1)
- MAPT (microtubule associated protein tau)
- STAT3 (signal transducer and activator of transcription 3)
- ABHD5 (abhydrolase domain containing 5, lysophosphatidic acid acyltransferase)
- ALDH1A1 (aldehyde dehydrogenase 1 family member A1)
- PLIN5 (perilipin 5)
- BCHE (butyrylcholinesterase)
- APOBEC3G (apolipoprotein B mRNA editing enzyme catalytic subunit 3G)
- HSD17B10 (hydroxysteroid 17-beta dehydrogenase 10)
- MPI (mannose phosphate isomerase)
- KDM4E (lysine demethylase 4E)
